Disease: Familial psoriasis
Species: Homo sapiens
Database: DisGeNET, all sources
UMLS: C1304140
Class: Disease or Syndrome

Score below 0.1, mostly text-mined (13):
- CARD14 (caspase recruitment domain family member 14)
- HLA-B (major histocompatibility complex, class I, B)
- HLA-C (major histocompatibility complex, class I, C)
- HLA-DQA1 (major histocompatibility complex, class II, DQ alpha 1)
- HLA-DRB1 (major histocompatibility complex, class II, DR beta 1)
- IL10 (interleukin 10)
- S100A7 (S100 calcium binding protein A7)
- VDR (vitamin D receptor)
- CARD10 (caspase recruitment domain family member 10)
- RBM45 (RNA binding motif protein 45)
- OR2AG1 (olfactory receptor family 2 subfamily AG member 1)
- LCE3B (late cornified envelope 3B)
- LCE3C (late cornified envelope 3C)
